Organism: Homo sapiens
Source: Harmonizome dataset DisGeNET Gene-Disease Associations
Set type: disease
Association: gene-disease associations curated from genetic association studies
Measurement: genetic association by data aggregation from genome-wide association and other genetic association studies

Genes (8):
CRP CSF3R ELANE FCGR3A FCGR3B HAX1 HLA-DQB1 ICOS

Gene set: Autoimmune Neutropenia
Autoimmune-induced neutropenia. (Human Phenotype Ontology, HP_0001904)
Link: https://www.disgenet.org/browser/0/1/0/C0340971
